# Estrone

Organism: Homo sapiens
Source: Harmonizome dataset CTD Gene-Chemical Interactions
Set type: chemical
Association: gene-chemical associations by manual literature curation
Measurement: association by literature curation

A 17-oxo steroid that is estra-1,3,5(10)-triene substituted by an hydroxy group at position 3 and an oxo group at position 17. (Chemical Entities of Biological Interest Ontology, CHEBI_17263)

Genes (57):
ABCB1, ABCC8, AFP, AKR1C3, AKT1, ALPP, AR, CASP3, CASP7, COMT, CYP17A1, CYP19A1, CYP1A1, CYP1A2, CYP1B1, CYP3A4, CYP3A7, DHRS3, DHRS7, EGFR, ESR1, ESR2, HSD17B1, HSD17B12, HSD17B2,
HSD17B4, HSD17B7, IGF2, IL6, ITGAM, ITGAX, LEPR, MAPK1, MAPK3, NCOA1, NCOA3, NR1I3, NRIP1, PGR, PRL, SHBG, SLC18A2, SLC22A2, SLC6A3, STS, SULT1A3, SULT1E1, SULT4A1, TNF, UGT1A1,
UGT1A10, UGT1A3, UGT1A7, UGT1A8, UGT1A9, UGT2B7, XIAP

Link: http://ctdbase.org/detail.go?type=chem&acc=D004970
